mitotic sister chromatid cohesion
Danio rerio, Gene Ontology annotations

The cell cycle process in which the sister chromatids of a replicated chromosome are joined along the entire length of the chromosome, from their formation in S phase through metaphase during a mitotic cell cycle. This cohesion cycle is critical for high fidelity chromosome transmission.

Identifier: GO:0007064
Parent terms: is a sister chromatid cohesion
Child terms with annotated genes: establishment of mitotic sister chromatid cohesion (3); maintenance of mitotic sister chromatid cohesion (1); mitotic sister chromatid cohesion, centromeric (2)
Aspect: biological process
Evidence codes: IBA biological aspect of ancestor; IEA electronic annotation; IMP mutant phenotype; ISS sequence or structural similarity

Genes annotated directly (7):
- dscc1 (DNA replication and sister chromatid cohesion 1): involved in, IEA
- mau2 (MAU2 sister chromatid cohesion factor): involved in, IEA
- nipbla (NIPBL cohesin loading factor a): involved in, ISS
- nipblb (NIPBL cohesin loading factor b): involved in, ISS
- pds5a (PDS5 cohesin associated factor A): involved in, IEA; IBA
- pds5b (PDS5 cohesin associated factor B): involved in, IEA; IBA
- rad21a (RAD21 cohesin complex component a): acts upstream of or within, IMP PMID:17567667

Genes annotated directly: involved in, IBA (4):
cdca5 esco1 esco2 naa50

Further genes annotated to more specific terms (1):
- sgo2 (shugoshin 2)
